Therapeutic Target Database, literature-reported target

Drugs by highest clinical status
Investigative: 2'-O-Methyl G-Clamp Containing Oligonucleotides (inhibitor)

Function: Inhibit Tat-dependent transcription of  HIV DNA.
Synonyms: HIV Protein Tat-TAR RNA interaction
Gene: HIV Tat-TAR PPI
Target: Human immunodeficiency virus Tat-TAR RNA interaction (HIV Tat-TAR PPI)
